Organism: Homo sapiens
Source: Enrichr library lncHUB lncRNA Co-Expression
Set type: genes whose expression correlates most with the named gene across public RNA-seq samples
Resource: https://amp.pharm.mssm.edu/lnchub/

Genes (100):
ACSBG2, ACTL7A, ACTL7B, ACTL9, ACTRT2, ADAD1, ADAM30, AKAP4, ANKRD7, AXL, BOD1L2, BOLL, BPIFA3, C10orf120, C10orf53, C10orf62, C16orf78, C16orf82, C1orf185, C20orf173, CAPZA3, CATSPERZ, CCDC42, CCDC54, CCDC70,
CCT8L2, CETN1, CIMIP4, CMTM2, CYLC1, CYLC2, DKKL1, DNAJB8, EPPIN, EPPIN-WFDC6, FAM24A, FAM47B, FSCB, GARIN3, GK2, GOT1L1, H1-7, HMGB4, IQCF2, IQCF3, IRGC, KIF2B, LELP1, MGAT4D, ODF1,
OOSP2, OR10A6, P3R3URF, PAPOLB, PDHA2, PGK2, PHF7, POM121L12, PPP3R2, PRKACG, PRM1, PRM2, PRM3, PRR30, PTPRQ, PTX3, RNF151, SCP2D1, SEPTIN12, SHCBP1L, SLC25A31, SMCP, SPATA16, SPATA19, SPATA3,
SPATA31F1, SPDYE4, SPEM1, SPEM2, SPPL2C, SSMEM1, SUN5, TEX38, TEX44, TEX46, TEX51, TEX53, TEX55, TKTL2, TMCO2, TMCO5A, TNP2, TPD52L3, TSACC, TSSK1B, TXNDC2, UBQLN3, ZCCHC13, ZNRF4, ZPBP

Set: IGSF11-AS1
